Organism: Homo sapiens
Source: Harmonizome dataset GeneRIF Biological Term Annotations
Set type: biological term
Association: gene-biological term associations from literature-supported statements describing functions of genes
Measurement: association by literature curation

Genes (7):
CCL17, CCL18, CCL22, DEFB4A, FABP5, S100A8, SOD2

Gene list: skins
